Organism: Homo sapiens
Source: Harmonizome dataset GWASdb SNP-Disease Associations
Set type: disease
Association: gene-disease associations by manual GWAS curation
Measurement: genetic association by data aggregation from genome-wide association and other genetic association studies

Genes (62):
- NOS1AP (nitric oxide synthase 1 adaptor protein)
- CNOT1 (CCR4-NOT transcription complex subunit 1)
- CEP85L (centrosomal protein 85L)
- KCNQ1 (potassium voltage-gated channel subfamily Q member 1)
- RNF207 (ring finger protein 207)
- ATP1B1 (ATPase Na+/K+ transporting subunit beta 1)
- SCN5A (sodium voltage-gated channel alpha subunit 5)
- LIG3 (DNA ligase 3)
- FADS1 (fatty acid desaturase 1)
- C18ORF21
- TCL6 (T cell leukemia/lymphoma 6)
- DPT (dermatopontin)
- TMEM44 (transmembrane protein 44)
- ARHGAP10 (Rho GTPase activating protein 10)
- PTPRG (protein tyrosine phosphatase receptor type G)
- RPRD1A (regulation of nuclear pre-mRNA domain containing 1A)
- SLC4A4 (solute carrier family 4 member 4)
- PDE3A (phosphodiesterase 3A)
- TTN (titin)
- IL5RA (interleukin 5 receptor subunit alpha)
- ELMO1 (engulfment and cell motility 1)
- TRPM7 (transient receptor potential cation channel subfamily M member 7)
- CLDN15 (claudin 15)
- KCNH2 (potassium voltage-gated channel subfamily H member 2)
- OSBPL6 (oxysterol binding protein like 6)
- CNTNAP2 (contactin associated protein 2)
- CCND2 (cyclin D2)
- PDZRN3 (PDZ domain containing ring finger 3)
- CLDN14 (claudin 14)
- CAMK1D (calcium/calmodulin dependent protein kinase ID)
- FOXP1 (forkhead box P1)
- LDB2 (LIM domain binding 2)
- PRKCE (protein kinase C epsilon)
- ADAMTSL1 (ADAMTS like 1)
- ROS1 (ROS proto-oncogene 1, receptor tyrosine kinase)
- FGF14 (fibroblast growth factor 14)
- GNAL (G protein subunit alpha L)
- MBP (myelin basic protein)
- CREBBP (CREB binding lysine acetyltransferase)
- NME7 (NME/NM23 family member 7)
- NUAK1 (NUAK family kinase 1)
- UNC13C (unc-13 homolog C)
- FRMD6 (FERM domain containing 6)
- NCOA2 (nuclear receptor coactivator 2)
- NKX2-5 (NK2 homeobox 5)
- DAB1 (DAB adaptor protein 1)
- AJAP1 (adherens junctions associated protein 1)
- PACSIN1 (protein kinase C and casein kinase substrate in neurons 1)
- KCNK1 (potassium two pore domain channel subfamily K member 1)
- SOX5 (SRY-box transcription factor 5)
- TUSC3 (tumor suppressor candidate 3)
- CORIN (corin, serine peptidase)
- C11orf21 (chromosome 11 open reading frame 21)
- USP31 (ubiquitin specific peptidase 31)
- TCEA3 (transcription elongation factor A3)
- LPP (LIM domain containing preferred translocation partner in lipoma)
- SLC6A5 (solute carrier family 6 member 5)
- SLC9A9 (solute carrier family 9 member A9)
- ASTN1 (astrotactin 1)
- NFATC2 (nuclear factor of activated T cells 2)
- AKAP6 (A-kinase anchoring protein 6)
- LYRM4 (LYR motif containing 4)

Gene set: long qt syndrome
An autosomal genetic disease that is characterized by delayed repolarization of the heart following a heartbeat increases the risk of episodes of torsade de pointes (TDP, a form of irregular heartbeat that originates from the ventricles). (Human Disease Ontology, DOID_2843)
Link: http://jjwanglab.org/gwasdb/gwasdb2/gwasdb2/go_trait/DOID:2843
